# ribosomal small subunit export from nucleus

Organism: Drosophila melanogaster
Source: Gene Ontology annotations
Aspect: biological process
Evidence codes: IBA biological aspect of ancestor; IEA electronic annotation; IMP mutant phenotype

The directed movement of a ribosomal small subunit from the nucleus into the cytoplasm.

Genes annotated directly (3):
- emb (embargoed): involved in, IMP PMID:25858587; IBA
- LTV1 (LTV1 ribosome biogenesis factor): involved in, IMP PMID:25858587; IBA
- mbo (members only): involved in, IEA; IBA

Genes annotated directly: involved in, IBA (4):
- CG10903 (uncharacterized protein)
- CG11123 (uncharacterized protein)
- Ran (Ran)
- Ran-like (Ran-like)

Identifier: GO:0000056
Synonyms: ribosomal small subunit export from cell nucleus; ribosomal small subunit export out of nucleus; ribosomal small subunit transport from nucleus to cytoplasm; ribosomal small subunit-nucleus export
Parent terms: is a ribosomal subunit export from nucleus
